microRNA set: CAGACUU
Species: Homo sapiens
Database: miEAA, miRBase Seed family mature

microRNAs (1):
hsa-miR-499b-5p
